Organism: Mus musculus (genes given as human orthologs)
Source: Harmonizome dataset MPO Gene-Phenotype Associations
Set type: phenotype
Association: gene-phenotype associations from phenotyping studies of knockout mice
Measurement: association by various assays depending on phenotype

Genes (45):
AGPAT2 AGTR2 ARRDC3 BSCL2 CES1 CNOT3 CRTC3 EPG5 ESR1 ESRRA FFAR4 FGF21 FGL1 FTO HDC HIF1AN LEP LGALS12 LIPA MC3R MFSD2A MIR378A MRAP2 NCOA3 NCOR1
NCOR2 NOS3 NR1H4 NR2C2 OMA1 PCK1 PHF2 PLIN1 PLSCR3 PPARG PPARGC1B RAPGEF3 RBL1 SAMD4A SERTAD2 SRA1 TBC1D4 TGFB1 TLR2 TRIB1

Set: abnormal white fat cell size
anomaly in the size of fat cells with light coloration and few mitochondria (Mammalian Phenotype Ontology, MP_0009132)
Link: http://www.informatics.jax.org/searches/Phat.cgi?id=MP:0009132
